Organism: Homo sapiens
Source: miEAA, NPInter precursor

microRNAs (1):
hsa-mir-320a

microRNA set: NCAPD3
